# niclosamide CTD 00006390

Organism: Homo sapiens
Source: Enrichr library DSigDB
Set type: genes related to a drug: targets, kinase assay hits, perturbation signatures and literature links
Resource: http://tanlab.ucdenver.edu/DSigDB/DSigDBv1.0/

Genes (133):
- ATP5F1A (ATP synthase F1 subunit alpha)
- CYP3A4 (cytochrome P450 family 3 subfamily A member 4)
- PPARD (peroxisome proliferator activated receptor delta)
- MCL1 (MCL1 apoptosis regulator, BCL2 family member)
- PPP2R1A (protein phosphatase 2 scaffold subunit Aalpha)
- CCND3 (cyclin D3)
- CTNNBIP1 (catenin beta interacting protein 1)
- CRHBP (corticotropin releasing hormone binding protein)
- TNF (tumor necrosis factor)
- ENO3 (enolase 3)
- DVL1 (dishevelled segment polarity protein 1)
- AIFM1 (apoptosis inducing factor mitochondria associated 1)
- DRD1 (dopamine receptor D1)
- IL1B (interleukin 1 beta)
- PRKCQ (protein kinase C theta)
- GOT2 (glutamic-oxaloacetic transaminase 2)
- STAT3 (signal transducer and activator of transcription 3)
- WNT3 (Wnt family member 3)
- NDUFC1 (NADH:ubiquinone oxidoreductase subunit C1)
- BCL2L2 (BCL2 like 2)
- RELA (RELA proto-oncogene, NF-kB subunit)
- ACSL1 (acyl-CoA synthetase long chain family member 1)
- CFTR (CF transmembrane conductance regulator)
- TDP1 (tyrosyl-DNA phosphodiesterase 1)
- BCL2L1 (BCL2 like 1)
- ENO2 (enolase 2)
- FZD1 (frizzled class receptor 1)
- MYC (MYC proto-oncogene, bHLH transcription factor)
- NDUFB10 (NADH:ubiquinone oxidoreductase subunit B10)
- STK33 (serine/threonine kinase 33)
- NLRP3 (NLR family pyrin domain containing 3)
- TSHR (thyroid stimulating hormone receptor)
- AKT1 (AKT serine/threonine kinase 1)
- ACACA (acetyl-CoA carboxylase alpha)
- NDUFS3 (NADH:ubiquinone oxidoreductase core subunit S3)
- MITF (melanocyte inducing transcription factor)
- BCL2 (BCL2 apoptosis regulator)
- NDUFS2 (NADH:ubiquinone oxidoreductase core subunit S2)
- SLC2A3 (solute carrier family 2 member 3)
- PPP2CB (protein phosphatase 2 catalytic subunit beta)
- POU5F1 (POU class 5 homeobox 1)
- WNT3A (Wnt family member 3A)
- GSK3B (glycogen synthase kinase 3 beta)
- GCK (glucokinase)
- ATP5MG (ATP synthase membrane subunit g)
- PFKM (phosphofructokinase, muscle)
- OXTR (oxytocin receptor)
- NR0B1 (nuclear receptor subfamily 0 group B member 1)
- NDUFS8 (NADH:ubiquinone oxidoreductase core subunit S8)
- HES1 (hes family bHLH transcription factor 1)
- AXIN2 (axin 2)
- NDUFA8 (NADH:ubiquinone oxidoreductase subunit A8)
- MDM4 (MDM4 regulator of p53)
- CCND2 (cyclin D2)
- NDUFS7 (NADH:ubiquinone oxidoreductase core subunit S7)
- CYP1A1 (cytochrome P450 family 1 subfamily A member 1)
- NDUFA10 (NADH:ubiquinone oxidoreductase subunit A10)
- TPI1 (triosephosphate isomerase 1)
- XIAP (X-linked inhibitor of apoptosis)
- SLC2A1 (solute carrier family 2 member 1)
- PPP2R2C (protein phosphatase 2 regulatory subunit Bgamma)
- CTBP1 (C-terminal binding protein 1)
- NKD1 (NKD inhibitor of Wnt signaling pathway 1)
- FZD9 (frizzled class receptor 9)
- NDUFA7 (NADH:ubiquinone oxidoreductase subunit A7)
- ATP5F1D (ATP synthase F1 subunit delta)
- EIF4EBP1 (eukaryotic translation initiation factor 4E binding protein 1)
- CYP2C9 (cytochrome P450 family 2 subfamily C member 9)
- PPP2R2B (protein phosphatase 2 regulatory subunit Bbeta)
- NDUFB6 (NADH:ubiquinone oxidoreductase subunit B6)
- EP300 (EP300 lysine acetyltransferase)
- TNFRSF10B (TNF receptor superfamily member 10b)
- MAPT (microtubule associated protein tau)
- S100A4 (S100 calcium binding protein A4)
- IDH1 (isocitrate dehydrogenase (NADP(+)) 1)
- ATP6AP1 (ATPase H+ transporting accessory protein 1)
- THPO (thrombopoietin)
- NDUFV3 (NADH:ubiquinone oxidoreductase subunit V3)
- CASP3 (caspase 3)
- DECR1 (2,4-dienoyl-CoA reductase 1)
- NFKBIA (NFKB inhibitor alpha)
- CREBBP (CREB binding lysine acetyltransferase)
- CTNNB1 (catenin beta 1)
- SMN1 (survival of motor neuron 1, telomeric)
- DVL3 (dishevelled segment polarity protein 3)
- ECHDC1 (ethylmalonyl-CoA decarboxylase 1)
- ATP5PB (ATP synthase peripheral stalk-membrane subunit b)
- ATP5MF (ATP synthase membrane subunit f)
- NOTCH1 (notch receptor 1)
- CYP2D6 (cytochrome P450 family 2 subfamily D member 6 (gene/pseudogene))
- PC (pyruvate carboxylase)
- RXRA (retinoid X receptor alpha)
- CCND1 (cyclin D1)
- HCRTR1 (hypocretin receptor 1)
- SMN2 (survival of motor neuron 2, centromeric)
- COXFA4L2 (cytochrome c oxidase hypoxia associated subunit FA4L2)
- SENP8 (SUMO peptidase family member, NEDD8 specific)
- CYP1A2 (cytochrome P450 family 1 subfamily A member 2)
- LDHA (lactate dehydrogenase A)
- ATP5MC3 (ATP synthase membrane subunit c locus 3)
- MTOR (mechanistic target of rapamycin kinase)
- NFE2L2 (NFE2 like bZIP transcription factor 2)
- ATXN2 (ataxin 2)
- ALDOB (aldolase, fructose-bisphosphate B)
- EIF4E (eukaryotic translation initiation factor 4E)
- HADH (hydroxyacyl-CoA dehydrogenase)
- ALDH1A1 (aldehyde dehydrogenase 1 family member A1)
- FZD2 (frizzled class receptor 2)
- MDM2 (MDM2 proto-oncogene)
- DVL2 (dishevelled segment polarity protein 2)
- ALDOC (aldolase, fructose-bisphosphate C)
- HEY2 (hes related family bHLH transcription factor with YRPW motif 2)
- HIF1A (hypoxia inducible factor 1 subunit alpha)
- CYP19A1 (cytochrome P450 family 19 subfamily A member 1)
- RAB9A (RAB9A, member RAS oncogene family)
- GMNN (geminin DNA replication inhibitor)
- FOSL1 (FOS like 1, AP-1 transcription factor subunit)
- BIRC5 (baculoviral IAP repeat containing 5)
- WNT2B (Wnt family member 2B)
- LRP6 (LDL receptor related protein 6)
- CSNK1E (casein kinase 1 epsilon)
- NPC1 (NPC intracellular cholesterol transporter 1)
- ECHS1 (enoyl-CoA hydratase, short chain 1)
- FZD5 (frizzled class receptor 5)
- SENP6 (SUMO specific peptidase 6)
- TP53 (tumor protein p53)
- EHMT2 (euchromatic histone lysine methyltransferase 2)
- SENP7 (SUMO specific peptidase 7)
- CRHR2 (corticotropin releasing hormone receptor 2)
- AHR (aryl hydrocarbon receptor)
- DMAC2L (distal membrane arm assembly component 2 like)
- ESR1 (estrogen receptor 1)
- PKM (pyruvate kinase M1/2)
